Organism: Caenorhabditis elegans
Source: Gene Ontology annotations
Aspect: molecular function
Evidence codes: IBA biological aspect of ancestor

Genes annotated directly (1):
- pdp-1 (PPM-type phosphatase domain-containing protein): enables, IBA

GO term: [pyruvate dehydrogenase (acetyl-transferring)]-phosphatase activity
Catalysis of the reaction: O-phospho-L-seryl-[pyruvate dehydrogenase E1 alpha subunit] + H2O = L-seryl-[pyruvate dehydrogenase E1 alpha subunit] + phosphate.
Identifier: GO:0004741
Synonyms: [pyruvate dehydrogenase (lipoamide)] phosphatase activity; [pyruvate dehydrogenase (lipoamide)] phosphatase, intrinsic catalyst activity; pyruvate dehydrogenase (lipoamide) phosphatase activity
Parent terms: is a protein serine/threonine phosphatase activity
